regulation of nuclear receptor transcription coactivator activity
Homo sapiens, miEAA, miRPathDB GO Biological process mature

microRNAs (2):
- hsa-miR-23a-3p
- hsa-miR-155-5p
